Organism: Xenopus tropicalis
Source: Gene Ontology annotations
Aspect: cellular component
Evidence codes: IEA electronic annotation

Genes annotated directly (1):
- nomo3 (NODAL modulator 3): part of, IEA

GO term: multi-pass translocon complex
A protein complex that mediates the insertion of multi-pass transmembrane proteins into endoplasmic reticulum (ER) membrane. Substrates enter via the lateral gate of the Sec61 translocon. The complex comprises the GEL subcomplex (composed of RAB5IF/OPTI and TMCO1), the BOS subcomplex (composed of NCLN/Nicalin, NOMO and TMEM147) and the PAT subcomplex (composed of WDR83OS/Asterix and CCDC47).
Identifier: GO:0160064
Synonyms: MPT complex
Parent terms: is a ER membrane insertion complex
